GO term: bis(5'-nucleosyl)-tetraphosphatase (asymmetrical) activity
Species: Dictyostelium discoideum
Database: Gene Ontology annotations
Description: Catalysis of the reaction: P(1),P(4)-bis(5'-nucleosyl)tetraphosphate + H2O = NTP + NMP. Acts on bis(5'-guanosyl)-, bis(5'-xanthosyl)-, bis(5'-adenosyl)- and bis(5'-uridyl)-tetraphosphate.
Identifier: GO:0004081
Parent terms: is a bis(5'-nucleosyl)-tetraphosphatase activity
Aspect: molecular function
Evidence codes: IBA biological aspect of ancestor

Genes annotated directly (1):
- DDB_G0274257 (hypothetical protein): enables, IBA
